Organism: Mus musculus
Source: miEAA, NPInter mature

microRNAs (30):
mmu-miR-1187, mmu-miR-145a-3p, mmu-miR-149-5p, mmu-miR-1931, mmu-miR-1982-3p, mmu-miR-203-3p, mmu-miR-204-5p, mmu-miR-211-5p, mmu-miR-300-3p, mmu-miR-301a-3p, mmu-miR-302a-3p, mmu-miR-30b-3p, mmu-miR-343, mmu-miR-3474, mmu-miR-34b-3p, mmu-miR-34c-3p, mmu-miR-378a-3p, mmu-miR-378c, mmu-miR-466a-3p, mmu-miR-466b-3p, mmu-miR-466c-3p, mmu-miR-466e-3p, mmu-miR-467e-3p, mmu-miR-467h, mmu-miR-540-3p,
mmu-miR-592-5p, mmu-miR-669e-5p, mmu-miR-674-3p, mmu-miR-883b-3p, mmu-miR-92a-2-5p

microRNA set: Slc2a3
